# regulation of mitotic cell cycle, embryonic (GO:0009794)

Organism: Drosophila melanogaster
Source: FlyEnrichr library GO Biological Process GeneRIF Predicted zscore
Set type: genes predicted for the term from their co-expression with genes already linked to it

Genes (12):
elg1, CoRest, Marcal1, mu2, Sas-4, feo, Cenp-C, rig, dup, Mcm2, nito, Nup154
